sarcoplasmic reticulum membrane
Homo sapiens, miEAA, miRPathDB GO Cellular component mature

microRNAs (4):
hsa-miR-1914-3p, hsa-miR-5194, hsa-miR-6738-5p, hsa-miR-6850-3p
